GOBP_FAT_CELL_PROLIFERATION
Mus musculus, MSigDB 2026.2.Mm, GO biological process

fat cell proliferation

Exact source: GO:0070341

Members (17):
- Ceacam2 (CEA cell adhesion molecule 2)
- Col6a1 (collagen, type VI, alpha 1)
- Dio3 (deiodinase, iodothyronine type III)
- E2f1 (E2F transcription factor 1)
- E2f3 (E2F transcription factor 3)
- Enpp1 (ectonucleotide pyrophosphatase/phosphodiesterase 1)
- Fgf10 (fibroblast growth factor 10)
- Fgf16 (fibroblast growth factor 16)
- Fto (FTO alpha-ketoglutarate dependent dioxygenase)
- Il4 (interleukin 4)
- Lipa (lipase A, lysosomal acid type)
- Per2 (period circadian clock 2)
- Pid1 (phosphotyrosine interaction domain containing 1)
- Sqstm1 (sequestosome 1)
- Tfdp1 (transcription factor Dp 1)
- Trem2 (triggering receptor expressed on myeloid cells 2)
- Vstm2a (V-set and transmembrane domain containing 2A)
